mitochondrial tRNA pseudouridine(27/28) synthase activity
Macaca mulatta, Gene Ontology annotations

Catalysis of the reaction: uridine(27/28) in mitochondrial tRNA = pseudouridine(27/28) in mitochondrial tRNA.

Identifier: GO:0160153
Parent terms: is a tRNA pseudouridine synthase activity
Aspect: molecular function
Evidence codes: IEA electronic annotation

Genes annotated directly (1):
- PUS1 (pseudouridine synthase 1): enables, IEA
